Organism: Homo sapiens
Source: Human Phenotype Ontology gene annotations
Further genes annotated only to more specific terms: 537

Genes with this phenotype in their diseases (26):
- ALS2 (alsin Rho guanine nucleotide exchange factor ALS2): Juvenile primary lateral sclerosis (ORPHA:247604, occasional)
- BAZ1B (bromodomain adjacent to zinc finger domain 1B): Williams syndrome (ORPHA:904, frequent)
- BUD23 (BUD23 rRNA methyltransferase and ribosome maturation factor): Williams syndrome (ORPHA:904, frequent)
- CCND1 (cyclin D1): Multiple myeloma (ORPHA:29073, occasional)
- CHRM3 (cholinergic receptor muscarinic 3): Prune belly syndrome (ORPHA:2970, very frequent)
- CLIP2 (CAP-Gly domain containing linker protein 2): Williams syndrome (ORPHA:904, frequent)
- DNAJC30 (DnaJ heat shock protein family (Hsp40) member C30): Williams syndrome (ORPHA:904, frequent)
- EIF4H (eukaryotic translation initiation factor 4H): Williams syndrome (ORPHA:904, frequent)
- ELN (elastin): Williams syndrome (ORPHA:904, frequent)
- ERLIN2 (ER lipid raft associated 2): Juvenile primary lateral sclerosis (ORPHA:247604, occasional)
- FKBP6 (FKBP prolyl isomerase family member 6 (inactive)): Williams syndrome (ORPHA:904, frequent)
- GTF2I (general transcription factor IIi): Williams syndrome (ORPHA:904, frequent)
- GTF2IRD1 (GTF2I repeat domain containing 1): Williams syndrome (ORPHA:904, frequent)
- GTF2IRD2 (GTF2I repeat domain containing 2): Williams syndrome (ORPHA:904, frequent)
- KRAS (KRas proto-oncogene, GTPase): Oculoectodermal syndrome (ORPHA:3339, occasional)
- LAMA3 (laminin subunit alpha 3): Severe generalized junctional epidermolysis bullosa (ORPHA:79404, occasional)
- LAMB3 (laminin subunit beta 3): Severe generalized junctional epidermolysis bullosa (ORPHA:79404, occasional)
- LAMC2 (laminin subunit gamma 2): Severe generalized junctional epidermolysis bullosa (ORPHA:79404, occasional)
- LIMK1 (LIM domain kinase 1): Williams syndrome (ORPHA:904, frequent)
- METTL27 (methyltransferase like 27): Williams syndrome (ORPHA:904, frequent)
- NCF1 (neutrophil cytosolic factor 1): Williams syndrome (ORPHA:904, frequent)
- RFC2 (replication factor C subunit 2): Williams syndrome (ORPHA:904, frequent)
- STX1A (syntaxin 1A): Williams syndrome (ORPHA:904, frequent)
- TBL2 (transducin beta like 2): Williams syndrome (ORPHA:904, frequent)
- TMEM270 (transmembrane protein 270): Williams syndrome (ORPHA:904, frequent)
- VPS37D (VPS37D subunit of ESCRT-I): Williams syndrome (ORPHA:904, frequent)

Phenotype: Abnormality of the bladder
An abnormality of the urinary bladder.
Identifier: HP:0000014
Parent terms: is a Abnormality of the lower urinary tract
Child terms with annotated genes: Functional abnormality of the bladder (523); Abnormal bladder morphology (82)
